wide ribs
Mus musculus, Mouse Genome Informatics, Mammalian Phenotype annotations of single-gene genotypes

an increase in the width of the bones forming the bony wall of the chest

Identifier: MP:0004676
Synonyms: broad ribs
Parent terms: is a abnormal rib morphology

Genes whose perturbation gives this phenotype (3):
- Atp7a (ATPase, copper transporting, alpha polypeptide): Atp7a<Mo-dp>/Y
- Kl (klotho): Kl<ecalc1>/Kl<ecalc1> PMID:25860694; Kl<ecalc2>/Kl<ecalc2> PMID:25860694
- Fgf9 (fibroblast growth factor 9): Fgf9<Eks>/Fgf9<Eks> PMID:12140681
